Organism: Schizosaccharomyces pombe
Source: Gene Ontology annotations
Aspect: biological process
Evidence codes: IEA electronic annotation

Genes annotated directly (1):
- gls1 (glucosidase I Gls1): involved in, IEA

Further genes annotated to more specific terms (13):
- agl1 (maltose alpha-glucosidase Agl1)
- ams1 (alpha-mannosidase)
- gto2 (alpha-glucosidase)
- inv1 (external invertase, beta-fructofuranosidase Inv1)
- inv2 (beta-fructofuranosidase)
- mal1 (maltase alpha-glucosidase Mal1)
- mel1 (melibiase)
- ntp1 (alpha,alpha-trehalase Ntp1)
- SPOM_SPAC22F8.05 (alpha,alpha-trehalose-phosphate synthase)
- tpp1 (trehalose-6-phosphate phosphatase Tpp1)
- tps1 (alpha,alpha-trehalose-phosphate synthase (UDP-forming))
- tps2 (trehalose-phosphate synthase Tps2)
- tps3 (alpha,alpha-trehalose-phosphate synthase)

GO term: oligosaccharide metabolic process
The chemical reactions and pathways involving oligosaccharides, molecules with between two and (about) 20 monosaccharide residues connected by glycosidic linkages.
Identifier: GO:0009311
Synonyms: oligosaccharide metabolism
Parent terms: is a carbohydrate metabolic process
Child terms with annotated genes: disaccharide metabolic process (11); oligosaccharide biosynthetic process (5); oligosaccharide catabolic process (8)
